Phenotype: ear telangiectasia
Species: Mus musculus
Database: Mouse Genome Informatics, Mammalian Phenotype annotations of single-gene genotypes
Description: vascular lesion formed by dilation of a group of small blood vessels in the ear
Identifier: MP:0004176
Synonyms: ear telangiectases; ear telangiectasias; ear telangiectasis
Parent terms: is a abnormal ear morphology; is a telangiectasia

Genes whose perturbation gives this phenotype (1):
- Eng (endoglin): Eng<tm1Mle>/Eng<+> PMID:10562296
